# chondroitin sulfate proteoglycan binding

Organism: Sus scrofa
Source: Gene Ontology annotations
Aspect: molecular function
Evidence codes: IEA electronic annotation

Binding to a chondroitin sulfate proteoglycan, any proteoglycan containing chondroitin sulfate as the glycosaminoglycan carbohydrate unit.

Genes annotated directly (1):
- PTPRF (protein tyrosine phosphatase receptor type F): enables, IEA

Identifier: GO:0035373
Parent terms: is a proteoglycan binding
